P04378 Beta2 adrenergic receptor signaling pathway
Homo sapiens, miEAA, miRWalk Pathways mature

microRNAs (52):
hsa-let-7b-5p hsa-let-7c-5p hsa-let-7e-5p hsa-miR-1-3p hsa-miR-100-5p hsa-miR-101-3p hsa-miR-103a-3p hsa-miR-106a-5p hsa-miR-10a-5p hsa-miR-124-3p hsa-miR-1260b hsa-miR-128-3p hsa-miR-130b-3p hsa-miR-133a-3p hsa-miR-148a-3p hsa-miR-155-5p hsa-miR-16-5p hsa-miR-17-5p hsa-miR-186-5p hsa-miR-193b-3p hsa-miR-196b-5p hsa-miR-197-3p hsa-miR-19b-3p hsa-miR-21-5p hsa-miR-22-3p
hsa-miR-23a-3p hsa-miR-25-3p hsa-miR-26b-5p hsa-miR-27a-3p hsa-miR-27b-3p hsa-miR-29c-3p hsa-miR-30a-5p hsa-miR-324-5p hsa-miR-331-3p hsa-miR-335-5p hsa-miR-34a-5p hsa-miR-365a-3p hsa-miR-375-3p hsa-miR-423-5p hsa-miR-425-5p hsa-miR-484 hsa-miR-505-3p hsa-miR-589-3p hsa-miR-590-3p hsa-miR-7-5p hsa-miR-744-5p hsa-miR-769-3p hsa-miR-92a-3p hsa-miR-92b-3p hsa-miR-93-5p
hsa-miR-98-5p hsa-miR-99a-5p
